# TG(20:2n6/18:3(6Z,9Z,12Z)/22:6(4Z,7Z,10Z,13Z,16Z,19Z))

Organism: Homo sapiens
Source: Harmonizome dataset HMDB Metabolites of Enzymes
Set type: metabolite
Association: protein-metabolite associations by manual literature curation
Measurement: association by literature curation

Genes (34):
APOA1, APOA4, APOA5, APOB, APOC3, APOE, CD36, CEL, CES1, CETP, CPT1A, CPT1B, CPT2, DGAT1, DGAT2, LIPA, LIPC, LIPE, LIPF, LIPG, LPL, MGLL, MOGAT1, MOGAT2, MOGAT3,
MTTP, P4HB, PLB1, PNLIP, PNLIPRP1, PNLIPRP2, PNPLA3, PNPLA4, SLC27A1

Link: http://www.hmdb.ca/metabolites/HMDB53483
